Organism: Rattus norvegicus
Source: Rat Genome Database, Mammalian Phenotype annotations

Genes whose perturbation gives this phenotype (3):
- Akt1 (AKT serine/threonine kinase 1): PMID:36607602
- Mmp12 (matrix metallopeptidase 12): PMID:27807143
- Zbtb16 (zinc finger and BTB domain containing 16): PMID:27727328

Phenotype: decreased fetal weight
reduced weight of a fetus compared to controls (sensu Mus: from E14 through birth)
Identifier: MP:0009431
Synonyms: decreased foetal weight; reduced fetal weight; reduced foetal weight
Parent terms: is a decreased fetal size
